Gene set: Entorhinal area, lateral part, layer 3
Species: Mus musculus (genes given as human orthologs)
Database: Harmonizome dataset Allen Brain Atlas Adult Mouse Brain Tissue Gene Expression Profiles
Set type: tissue
Association: gene-tissue associations by differential expression of gene across tissues
Measurement: gene expression by in situ hybridization

High expression (1086):
YME1L1, BIRC2, URI1, CRK, ECD, NPM2, CD40, CDCA2, NUDT14, MSC, UIMC1, EFL1, CPPED1, ASGR1, LACC1, PRPF39, BNIP1, MDFIC, MSTN, MAPK14, C1orf116, ATP5F1D, HNRNPUL2, TMEM247, AFDN,
MACO1, ANKEF1, BMAL2, STX11, MRPL57, TRPS1, CD44, UBE2Q1, TBCCD1, UTP14A, CBY3, PGAM5, CCDC148, PIK3AP1, LLGL2, DSC3, DDHD2, CNEP1R1, IRX6, HSH2D, NDEL1, DDX54, PIM2, DR1, ANKRD26,
USP13, PCLAF, FNDC4, ALDOA, BEND7, LYSMD4, SKIC8, RXFP1, CD40LG, NPPC, PARD3B, USP7, MMADHC, TVP23B, LIMA1, ROS1, DDX51, OSGIN2, CFAP52, TRIM38, DSC1, PRLHR, GORASP1, PURB, CNPY3,
ZNF236, FCMR, LETM2, CD300LB, WASHC3, PTGES3L, TOGARAM2, SBDS, CNRIP1, ARF1, MAPK7, BNIP3L, ANXA7, LUZP2, LIG4, MYO9B, AKIRIN1, PODNL1, RCVRN, SLC17A4, ARSB, JAG2, ATP10A, ARL11, EIF2AK4,
UBIAD1, NOTUM, EEIG1, IDH3A, CDC25B, ORC4, ARFGAP3, PPP4R3B, ARFIP2, PXMP2, TNPO3, BIRC7, SIGLEC10, FAM149B1, CTRB2, TRPM8, MYCT1, TCEAL5, BHLHE23, TOPORS, MAF1, RHBDF1, RADX, FBF1, A1CF,
TRPC5, GIMAP4, SP7, CEP95, RBFOX2, LCLAT1, SNX5, TCEAL6, RXRB, ZNF648, SLC35D3, SAMD4B, FOXN2, ADAM7, TFDP1, C8orf34, MZB1, DNASE2B, ZC3H11A, KRT82, GOLM2, TIMM8B, GABPB2, DNAJC13, LACTB,
MTA1, SUGCT, GSTM2, GNA12, SNX10, SLC27A5, VTA1, DDX10, DDX42, CCDC39, ILF2, PTPN6, SRP14, TMEM44, CDH2, PTCRA, YPEL1, PRKAA2, GRM2, IFT38, SLC52A2, PCK2, VPS26A, APEX1, NR4A2,
KLHL42, FAM124A, HERC2, GMPR2, SLC3A2, TM9SF3, GTF3C1, TRIM56, CPT1C, ERICH6, VSIG8, GSTK1, DNAH5, TBL1X, CTDP1, GPR61, DCBLD2, ERICH3, KCTD14, CYP4A22, ZBTB10, ATG12, ATP5IF1, SLC34A2, JAZF1,
SPSB3, CREB3, SH3BP1, ZBTB26, MPV17, CCDC191, TTLL1, CCDC73, ZMAT2, TAF9, HORMAD2, PRR23A, KRI1, HSPBP1, HOOK2, LRFN4, LRRC2, PDE4A, CENPH, IL27, UBL4B, EPG5, PXDN, TRPV6, NOX3,
GPKOW, FTSJ3, MED20, TMEM38A, UBN1, FERD3L, IRF2BP1, BCL2L11, ZNF319, APBB1IP, OCRL, AMBRA1, BCDIN3D, PRDM10, AMZ2, HHIPL2, ATAD1, SERPINB4, EDAR, CD207, ZNF593, CAPN15, KIF2B, STAMBP, PPP1R15B,
ZC3H18, EPS8L3, PTPRG, FHIP1B, ZNF366, FBXO45, SEC16A, FANCG, FETUB, ODAPH, METRNL, TPI1, FDXR, FYB2, DPM2, SPOUT1, DCAF5, SLC4A10, TEX264, TMEM170A, SPC24, MCEMP1, TBC1D19, ADCY8, SOX6,
EFR3A, VDAC1, ZC3H12A, CTSG, RAB28, MEA1, AASDH, EIF3H, MRPL55, ARID4B, TRARG1, PCDHB14, OGA, NEURL1B, CHRD, RNF10, SERPINI1, SLC9A4, CLINT1, MAN1B1, PDE11A, SPRY1, ASTL, SCN2A, AVPR2,
PSMD3, PTPN23, KANSL1L, PTPRK, GALNT2, ATP6V0D2, TNNT3, SLC49A4, FLVCR1, OTOA, PTX3, INIP, KIF15, C17orf58, ANAPC7, HOXC13, CBX3, LILRB3, MSL2, LRWD1, DUSP4, MED24, CTPS2, FOXF2, ADGRG2,
LRRN4, GNPTAB, RPL3L, SRARP, OTUB2, NOL10, HM13, NEIL3, MICU2, MINDY4, RAB3A, C5, SLC10A7, TBX3, PHYHIPL, ARB2A, COPZ2, PODN, HS6ST3, ZNF446, RSRC1, DHDH, FSTL3, KIF27, STK40,
CLDN9, SSB, WARS1, DIS3L2, ACVR1B, PTEN, HIC1, TAMM41, RNFT2, CYRIB, LARP1, ENTREP2, PALM2AKAP2, PPP2CA, DNAAF6, HTRA4, SLC30A1, AK9, IL1RAPL2, SKIC3, PTRH2, MTFP1, CREB3L4, LHFPL1, TUSC1,
CCNY, GOPC, TBL1XR1, CCN3, HAUS2, QRFPR, MMRN2, ITPRID1, NUAK1, MYH3, PRSS22, MAP2K4, TBX20, SLC6A7, RBCK1, CIT, FGF2, PRPF6, TGFBRAP1, DCC, ATP13A3, LPCAT3, ZC3H14, MAP10, ANKS3,
WDR18, EXOSC6, MALSU1, ECSCR, NUCKS1, TSPAN13, CAMKMT, ERCC4, RBFA, ENTR1, HSPB6, MYL6, PLXND1, PRICKLE3, MRPS33, GARIN5A, MINDY2, CYB561, KIFAP3, OSBP, WWTR1, RIOK3, MDC1, BAG5, API5,
FMO4, SEC22A, CHEK1, ZSWIM8, SOBP, HS6ST1, SREBF2, BCL2L2, BARX2, SLC35A1, HOXB3, FKBP14, BCL9, R3HCC1L, EHHADH, LNX2, ENY2, ZNF697, GZF1, GMIP, APH1A, CENPC, C1orf115, CAV2, CDH20,
USH1C, RGS3, USP15, LTF, SLC25A44, AQR, PSPH, POC1A, BOP1, ZNF771, IRGC, LRRIQ1, GATB, SCEL, RIPOR2, PAWR, TMEM121B, ZNF879, TFPT, RNF181, CDK5RAP3, MEGF8, SCN11A, SYS1, SMIM24,
PCF11, SSU72, SI, RIBC2, PSMA5, CMKLR1, USP10, DYNLL1, ZNF428, XKR5, PRSS38, CASP3, SLC51B, ENDOV, RAB43, CEP152, KDELR1, GLOD4, KIF2A, GARIN1B, LHX2, CFDP1, CKAP2, BBIP1, MPL,
COX6B2, PNLIPRP1, ITIH1, TMUB2, FBXO41, ATG10, DGLUCY, GRPR, OFD1, RSF1, LYAR, SLC34A3, ABR, ECI1, SRBD1, FSD2, BRI3, TIMM44, FEM1A, DPH7, C6orf141, STRA8, AIPL1, NCKAP1, DMC1,
COA5, USP53, TMEM138, CS, UBR7, PLCH1, L3MBTL3, CAMK1, UBALD1, PDCD10, HOXA7, EPHA5, PIAS4, ATP6V1H, OLA1, GPR21, SPMIP8, KAT14, FBXL6, SLC39A1, TWIST2, AADAC, DCAF12, RBPJL, HMCES,
LDAF1, PLXDC2, TPD52, PURG, MAN2B1, LMBRD1, TAS1R1, CRACR2A, SKIC2, CSNK1D, BIN3, CMBL, PPAN, AOC3, ACP3, YIPF3, ZC3H4, FH, ST3GAL5, MACROD2, SSH1, NOAZFP, DOHH, NIBAN1, ANKRD46,
C11orf58, TXNDC15, IL13, CHMP1A, SFXN3, RPL7L1, IFT22, DHX36, FIMP1, PIBF1, STRC, FGR, IL2RG, C1orf74, CENPE, LIPN, YJU2, SIGLEC9, ZNF512B, DSTYK, PARP3, PDK1, ZNF212, TSPAN32, CLHC1,
CENPT, MYLK4, RASEF, SERINC1, DIMT1, NTSR1, GPR174, BTAF1, ARHGEF28, PHF10, UCHL5, MLEC, C1orf210, FBXL21P, DCN, SCN4A, ABHD6, ZNF280B, RGS7BP, SAMD7, PCNX4, PRRC2B, ZFP92, HERC4, CNTNAP3,
ING4, NFATC4, DYM, RNF217, SLC19A3, PTH2R, TAF7L, IFT56, ZNF449, INTU, RIOX2, CENPB, TSPYL5, DBT, NCOA2, TMEM217, ELP6, COBLL1, OSBPL10, CCDC22, BRD9, C16orf96, NAA15, RPS19BP1, CXXC4,
SMAGP, CSTF3, TSC22D2, ARV1, ZC3H12B, SLAMF1, PEX11A, ANKZF1, TOX4, VIPR1, ENSA, ZBTB34, DCAF7, PCIF1, HOXC11, LPAR3, ALG3, SP6, MAPK8, ARHGEF5, CTSA, VAMP4, PPP6C, SRMS, SPTY2D1,
DIO3, SPATA2L, SLC6A17, MPP2, STARD7, WDR48, ZBTB40, DOCK3, C4orf33, RASAL1, USP1, C1QTNF4, CCDC169, JMJD4, CLDN18, CPNE6, ENOPH1, TEX26, ELAVL1, RPUSD1, IQCC, KPNA6, SOCS2, RBM39, PRELID2,
GRIK3, DDOST, SMARCE1, HEXA, CNBD2, HTR1A, ALG10, TFDP2, ACVR2A, PLAC8L1, SLC9A2, CBLN4, MARCHF4, BRPF3, CRACR2B, MTBP, UBE2D3, SPRED3, ESRP1, PYGO1, ANKRD44, KRT79, CALML5, RBM14, HSD3B1,
CYBA, XPO7, PLPP6, PTGIS, DEPDC7, SYP, TTYH3, COL7A1, DZIP1L, MFSD2B, SEC14L2, HOXD8, RASAL3, PITX2, MYO3B, ERP27, IHH, GID8, RSPH6A, LRRC8B, CCDC182, NT5M, EFHB, CASP7, KCNN4,
CCDC59, C1QTNF9B, CACTIN, HSPA1L, BMP3, GLIS1, SPIN1, CHURC1, CADM2, RCOR1, NLGN2, SPINK5, TARM1, TIMM21, SH3TC2, MRPL43, MLLT10, LRRTM1, PLPBP, EMC2, SCNN1A, DZIP3, ADNP2, MYOG, SPRY4,
LRRC52, PKMYT1, RNF130, RAB10, POLK, ZHX3, LRRC32, ZC3H7B, TRRAP, TNXB, TECPR2, TRIM33, CD19, ATP5MK, SH2D1B, LMBRD2, OTOL1, ALDH1L2, LCN12, OLR1, MEN1, TTC21B, RARS2, NECAB1, FGF12,
FKRP, NEDD8, TMEM177, RAB4B, CITED2, TMC6, XAB2, FFAR2, HACD1, ELK1, PLAAT5, NSMCE4A, ZBTB35, MTR, DDX60, RAC1, TMEM154, HSD3B2, MAMSTR, FBRS, CDH10, RBM15B, PCCB, ZNF281, ROGDI,
MOB1A, SLC30A4, TCAF1, TMEM68, ANKRD42, ACTR1B, OAZ3, SARS2, ANGPT1, SCYL1, CYP8B1, FAM120A, PSMD2, CNTD1, TTC5, DSN1, ZNF395, CABIN1, G3BP2, TAFA2, LYPD8, KLHDC2, B3GALT4, CCNG1, XPOT,
EPHB4, ENDOU, TICAM2, TBC1D7, CASTOR1, LRRC66, UGT1A3, LRP4, CSRNP2, KPNB1, DNTTIP2, LINGO2, PADI6, SERPINA7, PPM1L, GOSR1, HTR4, INHBE, SKAP2, SRL, SIRT3, EFTUD2, GPR143, RD3, GPBAR1,
GNPNAT1, CFAP90, SLC25A32, CPSF4, UCMA, COX20, DDX11, NFKBIZ, SMO, SERPINA5, MCU, CFAP53, GJB2, EFCAB6, STUB1, NME4, CABLES1, SMARCA2, ROM1, SIX1, TIPE3, SLC27A3, CLDN1, C19orf67, POMK,
ZNF502, R3HDM4, PGM5, DENND4A, SRPX, LINGO1, G6PC3, ADPGK, OR4C45, NAF1, WNT9A, TMEM144, SLC8A1, MRPL40, NTF3, NOP56, CFAP58, SLC2A10, ZNF282, STK3, VRK1, RRAS, CCL5, C5orf52, THRA,
MRAS, TCF4, RNF25, P3H1, DSTN, EMC4, IP6K3, SH3BP4, S100A9, EXPH5, MED10, FAM81A, FAM167B, MAP2K1, CABCOCO1, MIGA1, EXTL3, AGER, DRP2, B3GAT1, UTP18, DUSP26, OGFOD1, FERRY3, AFG3L2,
RUSC2, RPN1, RTN4, GAB3, SRM, RAB19, KPNA3, TRIM23, MAP3K13, KIF21B, CAD, KRT24, FAT1, DRC10, MBTPS2, ARTN, RAP2A, CCDC174, RHOJ, GIPC1, PADI1, SPRR1A, BKGD, SCN1B, FGD2,
SLC44A3, FNDC3A, TRAPPC6B, ATG4C, TNRC6C, PYGO2, CUX2, NFU1, ISY1-RAB43, EXD2, RAD52, TAS2R14, PCNX1, CDK8, MMS22L, PPP3R1, CCT2, TUT1, TLE6, NKAP, KANSL1, ZNF519, PRPF38A, EIF1AX, PCDHGB4,
CNIH4, SVOPL, KCNG1, EPB42, ACVR1, LARS2, DNAJC28, ANGPTL7, GUCA1B, NCEH1, LRRC18, SLC35A4, PDZD11, PPM1J, USP30, MSH5, XCL1, ACTRT2, MYBPC1, HIF1A, GHDC, MMP3, DNAJC10, ARSA, C16orf46,
ZNF583, ETS1, C2CD4C, GTF2H4, MYO5A, POLR1H, RPS27A, PIGW, DAB2IP, TPR, CD2BP2, UBXN2B, BYSL, FOXO4, ATAD2B, KEL, LOC101928220, CBR4, SHD, UTS2R, GPD2, NEK8, GCKR, GABRA5, ZKSCAN8,
COQ8A, POLR1B, KIF20A, EBNA1BP2, TLE4, SERTM1, YKT6, KHDRBS1, LDB2, GDF5, OTUD7B, PITPNM3, ASCC1, C2orf69, ZNF397, FNDC10, CACNG1, FBXO21, DSG2, CREBRF, GAB2, PRCP, GNS, TBC1D12, CLYBL,
RPA2, ZNF717, RSPO3, CD4, TCOF1, TOB1, SPEF2, ADGRL1, MON1A, SDF2L1, SENP8

Low expression (512):
KCNE3, STON2, SFSWAP, C14orf119, RHBDD2, ANGPTL4, MUSK, HAPLN2, RBL2, AHR, KLK10, TEAD1, RASSF8, EVA1A, CCNDBP1, NINJ2, SFR1, SLC5A9, RPN2, FCHSD1, IL40, CYP51A1, UTF1, CYP4F8, RTL3,
CD82, PEX3, LOXL4, ADGRE5, MYRF, TRNT1, OR1B1, RHOC, TNFSF14, ZSCAN12, MARCHF8, ZNF560, RASL11A, OR13G1, CPSF1, VMP1, RARRES2, CEP63, FZD1, DGKA, PLD5, DCLRE1B, UPK3BL1, PLP2, TOMM20,
TRIM9, JAM2, CSDC2, RPL14, IGF2BP1, SLC39A13, PIR, SCG2, APOLD1, RECQL5, AHCY, TNFSF13B, HOXB4, PCBD1, LIN7C, COA8, RAB21, DHRS13, OR51T1, SERINC5, ZHX1, CKAP2L, DYNLT2B, NSDHL, PSMG2,
SUFU, ERAS, PHACTR3, TSLIG3B, FLT1, GPRC6A, IDH2, NT5C3A, FXYD4, IL36B, LINGO4, FIBP, TCIRG1, UCK2, CSRP2, FBXO28, KMT5A, FKBP9, MARCHF3, DYNC1H1, H3C8, MCMDC2, RTL8C, ATRAID, GOLGB1,
MOSMO, POP7, SVIL, ARHGEF1, EXOC3L2, SSRP1, METAP1D, AP2A1, TXNDC8, MICALL2, MSANTD3, ESCO2, ASB9, CAB39, ATP23, SCRN2, RAB3IL1, NOG, ZNF687, SLC1A7, PKD1L2, TROAP, DHDDS, NRIP2, REG1B,
OASL, RPL5, TNS2, TRIAP1, PLA2G2E, LPIN1, PKNOX1, MCPH1, CMA1, SMG9, SNX3, UBE2Z, FAM169A, SMARCAL1, MSI1, PCDHB2, PON3, UFC1, OR2AG1, SRD5A2, FHIP2A, PNMA3, LILRB4, CPSF3, RBM5,
PTX4, INTS9, CHMP4C, ARHGAP36, RRAGD, EIF4G1, PSEN1, CD248, FRS2, RAB8A, PTAR1, CEACAM19, TRMU, AUH, TMBIM1, SKP1, GALE, SALL4, ORMDL1, LRRC20, COL1A1, SPTSSA, CACNA1C, NFATC1, ERG,
ARL3, PHEX, ANKRD23, RMP64, SLC27A4, PPP1R27, NPHS1, KIF17, ZNF775, IGDCC3, RAB13, HADHB, COTL1, ADAMTS10, UCK1, ALDH1L1, ESS2, C11orf65, PPP4R1, LIF, CCL11, SFI1, DENND2B, RCAN2, GLRA1,
SLC35E1, ZNF205, TRPM7, TIMM29, CD93, RAD9A, MEI4, ANXA1, FRYL, AMTN, MRPS21, MED28, TSR2, HADH, GSX1, NUDT4, PHB1, ARL9, TMCO1, DDR1, NDE1, SIGLEC8, NIPBL, ALDH1A2, MRPS15,
THEM5, SHOX2, GPAT3, PTTG1IP, GPX1, FGF8, TSPAN7, MAPK15, CELSR3, CFD, PBXIP1, ATP1A4, C6orf120, ZNF605, CENPO, HDAC8, ODF4, TMEM39A, ZNF579, KLHL31, SLC10A5, FANCI, OR4E2, DNMT3B, FASTKD3,
MXD3, PER3, HAUS1, COX4I1, PDHB, MAPK6, DNMT1, ALX1, TRIM31, GLP1R, ITM2A, CTDSP2, TELO2, ZIC3, STOML2, SLC9A5, ATG2B, PITX1, IMPG2, WBP1, RIPK2, ACTR1A, KCNA1, R3HDML, TIMM22,
MROH7, ZNF2, RAD51D, VWF, PRPSAP2, PIK3R4, SAT1, YPEL2, LTBP3, ZNF276, MUM1, MYO1D, HELB, ARHGAP21, FIGN, PRDX5, TEDDM1, FOXJ1, RBPMS, TTC16, PLEKHH2, VSX1, ATP1B3, PIK3CA, FAM3B,
SPATA33, PRDM11, RAB31, XPR1, CHD4, DCSTAMP, PDE7B, NPC2, MED12, LINGO3, LRP2BP, RND2, PTDSS2, SERPIND1, BBC3, ZNF275, SLC35B3, ALOX12, SLC22A3, IMPDH1, ORAI3, LONP2, MED8, HOXA5, WDFY4,
CEP162, RPS14, THAP2, PTGFR, AVPI1, UBXN7, DRAXIN, ZC4H2, UBAP2, NUP93, ANTKMT, ACSM5, SPAG7, EBP, ACTBL2, RNF216, OSER1, MRPL4, CFH, LGALS3BP, CMTM8, PLIN4, SIN3B, CAB39L, PDSS1,
RPE65, SLC9A8, NPEPL1, CRAMP1, PALB2, RRM2B, TRIM50, TNFSF18, CCDC185, GOLPH3L, CLEC14A, EPN3, ACYP2, RNF103, ITK, CTRL, PRC1, PLEKHG6, CDCP1, PIAS2, VIM, MYO10, TRPC4AP, NOVA1, TULP3,
CCDC82, MITF, GZMH, PFDN5, MOBP, NOB1, OR1J1, MYD88, DOCK8, RNF8, STX2, TTYH2, GSTZ1, ARRDC5, IL1B, KIZ, MIA2, TMX3, ATP5PB, H1-8, BCAN, DGKZ, SPATA3, ZNF692, ABCD3,
CDH5, ITGB1, CHD7, SV2A, SGO2, LOC100129924, SLC25A25, SCN10A, KCTD15, FST, TMEM234, ADGRF4, KLF2, RMI1, ANKFN1, SLC9A1, ASB1, KLRD1, BRD10, ANKRD55, KANK1, RTRAF, SMIM14, DDX17, DCST1,
BMP6, ADCYAP1, PNP, SMAD1, BPNT2, DYNC2H1, TCP11X2, PLEKHA8, SCRT2, REC8, GMNN, SLC30A9, NOP10, ZNF23, ZNF507, CKAP5, ENPP2, ODAD1, CYCS, MAPRE3, SCAMP1, OR8I2, CLEC4M, SNED1, KIF13A,
EPPIN, ELAVL2, EOGT, TPRG1L, COL11A2, CTSW, SLC6A2, SETD7, DNMT3A, LRCOL1, FABP4, RAB11A, MBNL2, RNF113A, EPAS1, PSMB6, PAPLN, PCGF2, PAX2, PSAT1, TRAPPC11, TNFAIP6, DAAM1, KRCC1, KLC1,
B3GALT5, TCF7L1, PLCB4, PLEKHN1, YIPF6, TSPAN17, SLC43A3, PHACTR4, ALOXE3, GGA2, CRYBA2, PIKFYVE, GABRG1, SLC7A10, COPA, DDX52, NPR2, SPESP1, LPAR1, PIGS, MAP3K8, PPP2R5B, OR6S1, FRMPD4, CYP2J2,
UQCRC2, PEX6, ADAMTS5, NXPE4, CTNNAL1, TMPRSS11A, VWCE, MMP15, ADGB, ARHGAP12, SOCS3, ABCC10
